microRNA set: locomotor rhythm (GO:0045475)
Species: Rattus norvegicus
Database: miEAA, GO Annotations indirect mature

microRNAs (10):
rno-miR-216a-5p, rno-miR-26b-5p, rno-miR-212-3p, rno-miR-21-3p, rno-miR-223-3p, rno-miR-21-5p, rno-miR-26a-5p, rno-miR-351-5p, rno-miR-144-3p, rno-miR-132-3p
